Organism: Mus musculus
Source: miEAA, GO Annotations indirect mature

microRNAs (16):
mmu-miR-1199-5p mmu-miR-129-1-3p mmu-miR-129-2-3p mmu-miR-129-5p mmu-miR-149-5p mmu-miR-1896 mmu-miR-2136 mmu-miR-291a-5p mmu-miR-291b-5p mmu-miR-3064-5p mmu-miR-3085-3p mmu-miR-3087-3p mmu-miR-3110-5p mmu-miR-3470a mmu-miR-3470b mmu-miR-5125

microRNA set: tRNA (cytosine-3-)-methyltransferase activity (GO:0052735)
